Oltipraz
Homo sapiens, DSigDB

Evidence: text mining of abstracts

Genes named with it (1):
- HEBP1 (heme binding protein 1): PMID 23590302, 23590302, 23592516, 24176857, 20395535, 20086057
